Protein Targeting to Vacuole (GO:0006623)
Homo sapiens, Enrichr library GO Biological Process 2026

Set type: genes annotated to a Gene Ontology biological process
Resource: http://www.geneontology.org/

Genes (30):
ZFYVE16, PIK3C3, BECN1, IRGM, AP4M1, NAGPA, VPS37B, MON2, RAB7A, VPS37D, VPS37A, AP3D1, NEDD4, M6PR, HGS, LAPTM5, SNX16, NCOA4, GGA3, SMURF1, IGF2R, SQSTM1, PIK3R4, SCARB2, ATG14,
VPS37C, VPS4A, AP3M1, SORL1, GCC2
